GPAT3 (Homo sapiens): relations recorded in curated interaction databases

GPAT3 interacts with ARF6 (BioGRID) [PMID 34079125]; ATP2A1 (BioGRID) [PMID 33961781, 34079125]; ATP2A3 (BioGRID) [PMID 33961781]; B3GAT1 (BioGRID) [PMID 34079125]; BCAP31 (BioGRID) [PMID 34079125]; CA9 (BioGRID) [PMID 28692057]; CACNG1 (BioGRID) [PMID 33961781]; CANX (IntAct/BioGRID) [PMID 29568061]; CCNF (BioGRID) [PMID 36114006]; CFTR (IntAct) [PMID 36012204]; CHP1 (BioGRID) [PMID 35271311]; CIAO1 (BioGRID) [PMID 37689310]; CKAP4 (BioGRID) [PMID 34079125]; CMTM5 (BioGRID) [PMID 33961781]; CXCR4 (BioGRID) [PMID 33961781]; DERL1 (BioGRID) [PMID 34079125]; DNAJC1 (BioGRID) [PMID 33957083]; DNAJC25 (BioGRID) [PMID 33957083]; EDNRA (BioGRID) [PMID 33961781]; EIF4G3 (BioGRID) [PMID 35271311]; ELAVL1 (BioGRID) [PMID 19322201]; ELOVL5 (BioGRID) [PMID 34079125]; EMD (BioGRID) [PMID 34079125]; ERGIC1 (BioGRID) [PMID 34079125]; ERGIC2 (BioGRID) [PMID 34079125].
GPAT3 interacts with FPR2 (BioGRID) [PMID 33961781]; GJD3 (BioGRID) [PMID 34079125]; GPR12 (BioGRID) [PMID 33961781]; GPR182 (BioGRID) [PMID 33961781]; GPR35 (BioGRID) [PMID 33961781]; HCST (BioGRID) [PMID 33961781]; HLA-B (BioGRID) [PMID 33961781]; HLA-DPA1 (BioGRID) [PMID 26186194]; HRAS (IntAct/BioGRID) [PMID 34591612]; HSD17B11 (BioGRID) [PMID 34079125]; HSD3B7 (BioGRID) [PMID 34079125]; KCNK1 (BioGRID) [PMID 33961781]; KLRD1 (BioGRID) [PMID 33961781]; LAMP1 (BioGRID) [PMID 34079125]; LAMP2 (BioGRID) [PMID 34079125]; LAMP3 (BioGRID) [PMID 34079125]; LMAN1 (BioGRID) [PMID 34079125]; LNPK (BioGRID) [PMID 34079125]; LRRC59 (BioGRID) [PMID 34079125]; MARCKS (BioGRID) [PMID 34079125]; MAS1 (BioGRID) [PMID 33961781]; MFSD4A (BioGRID) [PMID 33961781]; NIPAL1 (BioGRID) [PMID 33961781]; NR3C1 (BioGRID) [PMID 31182584]; OPALIN (BioGRID) [PMID 33961781].
GPAT3 interacts with OTULINL (BioGRID) [PMID 31056421]; PANX1 (BioGRID) [PMID 34079125]; PHB1 (BioGRID) [PMID 27025967]; PLEKHA4 (BioGRID) [PMID 31091453]; PTPN1 (BioGRID) [PMID 32877691]; PXMP2 (BioGRID) [PMID 34079125]; RAB11FIP2 (BioGRID) [PMID 35271311]; RAB35 (BioGRID) [PMID 34079125]; RAB3B (BioGRID) [PMID 34079125]; RAB5C (BioGRID) [PMID 34079125]; RAB7A (BioGRID) [PMID 34432599]; RAB9A (BioGRID) [PMID 34079125]; REEP5 (BioGRID) [PMID 34079125]; RHBDD1 (BioGRID) [PMID 31177093]; RHOA (BioGRID) [PMID 31871319]; RNF4 (BioGRID) [PMID 29180619]; RPN1 (BioGRID) [PMID 34079125]; RPN2 (BioGRID) [PMID 34079125, 36168628]; SEC61B (BioGRID) [PMID 32788342, 34079125]; SEC62 (BioGRID) [PMID 34079125]; SEC63 (BioGRID) [PMID 33957083]; SLC16A11 (IntAct) [PMID 28666119]; SLC22A4 (BioGRID) [PMID 33961781]; SLC25A46 (BioGRID) [PMID 32877691]; SLC2A1 (BioGRID) [PMID 33961781].
GPAT3 interacts with SLC39A4 (BioGRID) [PMID 26186194, 33961781]; SLC6A15 (IntAct/BioGRID) [PMID 28514442, 33961781]; SPPL2B (BioGRID) [PMID 33961781]; SSR1 (BioGRID) [PMID 34079125]; ST7 (BioGRID) [PMID 29395067]; STIM1 (BioGRID) [PMID 34079125]; STX4 (BioGRID) [PMID 34079125]; TCTN2 (IntAct/BioGRID) [PMID 26638075]; TCTN3 (IntAct/BioGRID) [PMID 26638075]; TMEM17 (IntAct/BioGRID) [PMID 26638075]; TMEM216 (IntAct/BioGRID) [PMID 26638075]; TMPO (BioGRID) [PMID 34079125]; TMT1A (BioGRID) [PMID 34079125]; TRIM25 (BioGRID) [PMID 29117863]; TRIM67 (BioGRID) [PMID 36215168]; TSPAN10 (BioGRID) [PMID 33961781]; TSPAN15 (BioGRID) [PMID 33961781]; TSPAN17 (BioGRID) [PMID 26186194, 33961781]; TYROBP (BioGRID) [PMID 33961781]; UBE3B (BioGRID) [PMID 35271311]; VIPR1 (BioGRID) [PMID 33961781]; VIPR2 (BioGRID) [PMID 33961781].